# PMC9510835-Table 2.docx-1-ZBTB34 ZBTB34

Organism: Homo sapiens
Source: Enrichr library Rummagene transcription factors
Set type: gene sets mined from supplementary tables of open-access papers
Resource: https://rummagene.com/

Genes (50):
PECAM1 PELI2 PICALM PIK3CD PISD PKN2 PLEKHO2 PLPPR2 POLR2H PPP1R12A PPP4R1 PREX1 PTPRE PXN PYGL RAB5C RASSF2 RFX1 RGS2 RNF130 RNF19B RNF24 RRAGD RTN3 RXRA
SBNO2 SH3BP5L SKAP2 SLA SLC16A3 SLC19A1 SLCO3A1 SORL1 SPAG9 STAT3 STK40 SUSD6 SVIL TBC1D14 TIMP2 TLE3 TLE4 TMEM126B TNFAIP2 TNFRSF1A TRIB1 TUT7 UNC13D VPS8 XKR8

Study: PMC9510835
